Organism: Mus musculus
Source: miEAA, GO Annotations indirect mature

microRNAs (22):
mmu-miR-10a-5p, mmu-miR-133a-3p, mmu-miR-140-5p, mmu-miR-155-5p, mmu-miR-1a-3p, mmu-miR-206-3p, mmu-miR-22-3p, mmu-miR-2861, mmu-miR-297b-3p, mmu-miR-29a-3p, mmu-miR-29b-3p, mmu-miR-29c-3p, mmu-miR-3060-3p, mmu-miR-340-5p, mmu-miR-344d-3p, mmu-miR-344e-3p, mmu-miR-376c-3p, mmu-miR-410-3p, mmu-miR-466a-3p, mmu-miR-466d-3p, mmu-miR-466e-3p, mmu-miR-467g

microRNA set: regulation of skeletal muscle fiber differentiation (GO:1902809)
